Organism: Homo sapiens
Source: miEAA, miRPathDB GO Biological process mature

microRNAs (3):
hsa-miR-422a, hsa-miR-125b-5p, hsa-miR-518c-3p

microRNA set: hormone metabolic process
